positive regulation of bone mineralization involved in bone maturation
Macaca mulatta, Gene Ontology annotations

Any process that activates or increases the frequency, rate or extent of bone mineralization involved in bone maturation.

Identifier: GO:1900159
Synonyms: up regulation of bone mineralization involved in bone maturation; up-regulation of bone mineralization involved in bone maturation; upregulation of bone mineralization involved in bone maturation
Parent terms: is a positive regulation of bone mineralization
Regulates: positively regulates bone mineralization involved in bone maturation
Aspect: biological process
Evidence codes: IEA electronic annotation

Genes annotated directly (2):
- BMP2 (bone morphogenetic protein 2): involved in, IEA
- ACTN3 (actinin alpha 3): involved in, IEA
